# short chain acyl-CoA dehydrogenase deficiency

Organism: Homo sapiens
Source: GenCC gene-disease validity submissions

Genes (1):
- ACADS (acyl-CoA dehydrogenase short chain): definitive (autosomal recessive, Ambry Genetics); definitive (autosomal recessive, ClinGen) PMID:1692038 PMID:2919115; strong (autosomal recessive, Labcorp Genetics (formerly Invitae)) PMID:12736383 PMID:12736388; supportive (autosomal recessive, Orphanet) PMID:21938826; 2 more

Identifier: MONDO:0008722
